Organism: Homo sapiens
Source: DGIdb

Targets (7):
- PRKAA1 (protein kinase AMP-activated catalytic subunit alpha 1): DTC
- PRKAA2 (protein kinase AMP-activated catalytic subunit alpha 2): DTC
- PRKAB1 (protein kinase AMP-activated non-catalytic subunit beta 1): DTC
- PRKAB2 (protein kinase AMP-activated non-catalytic subunit beta 2): DTC
- PRKAG1 (protein kinase AMP-activated non-catalytic subunit gamma 1): DTC
- PRKAG2 (protein kinase AMP-activated non-catalytic subunit gamma 2): DTC
- PRKAG3 (protein kinase AMP-activated non-catalytic subunit gamma 3): DTC

Compound: SAPONARIN
